Organism: Mus musculus (genes given as human orthologs)
Source: Harmonizome dataset Allen Brain Atlas Adult Mouse Brain Tissue Gene Expression Profiles
Set type: tissue
Association: gene-tissue associations by differential expression of gene across tissues
Measurement: gene expression by in situ hybridization

High expression (739):
MRO, CYP27B1, CCDC122, SYNGR3, CYP3A7, PRR15L, IL2RG, TNFAIP3, EIF4G1, SNIP1, ANGEL1, DEUP1, FRAS1, COPS8, LPIN3, PABPC1L, GPR152, KPRP, TMEM213, ARMH1, ACAP3, RNF167, ZWINT, LRBA, LYSMD3,
PUM1, LENEP, AP2S1, SMARCD3, HNRNPC, TCP1, SUGT1, ANTXR2, ROR2, ARF1, SYN2, RPL21, SNCB, SGCE, PRPF19, CFAP119, PLEC, SLC43A1, ODAPH, PROC, PIWIL1, LCK, CLSTN3, PICK1, DISC1,
CCDC59, TDRD3, TMEM65, HNF4G, SIM1, MCM4, HOXB1, IGSF8, MRPL27, KDM8, SMC5, PFAS, TRIM26, CCRL2, RCC1L, ATP6V0B, CSNK2A2, NUAK1, SLC25A23, RAD51AP1, PRSS46P, ERBB4, IL17A, RMND1, RAB11FIP3,
MTERF1, SLC67A2, RNPEPL1, AURKB, CNFN, PDE6A, BCL9L, GPRC6A, PBLD, UVSSA, MRGPRX2, NEDD8, MARCKSL1, SERPINA1, ALDH3B1, NCAPH, BAMBI, BCL2L12, PABPN1L, SLC1A5, MRPS33, TEKT3, CHMP4C, KCNE4, FGR,
YLPM1, UCP2, SCP2, CCDC93, EFHC1, EMC4, GALNT11, ZNF354A, TCEAL9, MBL2, ATAT1, ZGPAT, PES1, EIF4ENIF1, ZSWIM1, FBXL2, SLC25A32, TERF2IP, EIF4G3, PRSS21, CMTM7, DMRTB1, UHRF1, MYF6, DLG5,
SOAT2, BNIP2, ZSWIM3, PHLDA2, PACSIN1, SCLY, PRELID1, ARMC7, PPP2CA, TRAPPC6B, CENPE, FBXO43, DHX30, GJA3, VRK2, GNB1L, CSE1L, PNLIP, MRPL52, WDPCP, FAHD1, CUZD1, ERH, PLAC1, RAD54B,
GNL3L, CUL1, ATF4, LYPD1, KRT76, SPTLC1, ACTR2, MRPL44, SCRN1, ADGRE5, MAP3K12, GNAZ, GFOD2, NOP16, PSAP, RAD54L2, MROH9, MFNG, NOXA1, TRAM2, SLC25A26, SLC22A24, ALOX5, FSTL4, POFUT4,
CDO1, SRPK1, EXOSC5, MST1R, NFXL1, GNPAT, TIMMDC1, OMA1, REG1A, NUP43, KYNU, TAP2, MACC1, PAH, CCR10, CENATAC, AP3M2, ATP6V0D2, CDH19, ADCY4, RIMBP2, ILF3, GNMT, SLC44A4, RUNX1T1,
CUL2, TRIQK, NT5C3B, C9orf85, EPX, ZNF483, MEP1A, ATXN2, EEFSEC, CDC73, SNURF, RNASEK, MYCL, BDH2, PSMD10, ARHGAP1, KDELR1, KLK12, ZBTB34, MN1, HAUS5, GLRA3, ALDH3A2, NELL2, CARM1,
SLC31A2, MICAL2, YIPF4, MACROD1, BROX, KLHL10, PAFAH1B2, MAD2L1BP, TBPL1, SKP1, COMMD5, ARF5, LRRC25, PRR12, B4GALT2, AP2M1, CDC42EP5, VIL1, ANKRD40, ABHD5, PLEKHA1, MAGT1, PDXP, GAL3ST4, CLDN10,
CLEC7A, KDF1, CENPT, PTPRN, BIK, ANKMY2, EMID1, NDN, AFG3L2, DSTYK, HES2, ADGRL3, NR1I3, RFTN1, NUP160, SLC23A1, TMEM11, POMK, C11orf58, GNRH1, FAM241B, TMCC3, HINFP, SSBP2, RRP36,
CCKAR, SPICE1, TMEM219, MTCL3, LCMT1, IRAK3, ALDH18A1, PDGFRL, HYAL3, DSE, RNF183, SEPTIN14, THUMPD1, F2RL1, CCIN, TSGA10IP, SORCS2, MFAP2, GBP4, AP2A2, VPS28, PIGM, ERLIN1, GINS4, FCSK,
CDH16, SEPTIN6, GJA5, TOMM6, TMEM128, NR1H4, SERPINB8, IL31RA, CCDC159, BPIFB3, SSTR1, SLC1A7, TSPAN7, NME3, GIN1, ANGPTL7, CDON, ANKDD1B, SDHC, NPAS4, ASIC2, WDR37, FKBP14, KRT24, RPL19,
NUSAP1, PISD, SLAIN1, ANAPC13, ZNF334, ZC3H11D, PLD3, DNASE1L3, CRISP2, TSPAN10, SLC25A53, VWA2, LRRC18, SALL1, TIFAB, PDSS1, SLC13A5, RPRM, IQCC, DPM3, MSL1, PHAX, EIF4A3, NLE1, DSG1,
DPEP1, SV2A, GALNT5, CPPED1, SYTL1, NOL11, SCN5A, TADA1, SLC52A2, GDF7, IL25, CSTF2, COXFA4L3, ZNRF2, NANS, ICOS, ATP6V0C, NMUR1, SEMA6B, LMTK3, CABP5, SGCD, SLC35G6, CRYBB1, SPATA2L,
LSM12, TINAGL1, SYNPR, CAV1, HMG20A, EGLN2, TMPRSS11A, IFT56, OBP2B, NUDT3, TMEM68, GCH1, YIPF5, C10orf90, SLC16A8, STAR, DCBLD1, LTBR, MELTF, REEP3, TMEM81, KTI12, ZNF263, SOCS5, CTNNA2,
WDR19, TRIB2, TM4SF4, SLC44A3, SLCO4C1, CDK5R1, CCNB1, HNMT, MTMR10, EARS2, RC3H1, MOGAT2, DPAGT1, CCNB2, MYH11, LMBR1L, COMMD1, MIP, MTPAP, C19orf25, VEGFC, EPHX3, STC1, INSYN2A, UBE2H,
KCNK5, RGCC, RNF10, ROMO1, CTCF, HSPA1L, SLC34A2, RIOK3, RTL3, HDGF, HSD3B7, SPPL3, RABGAP1L, EPHA6, EIF4EBP3, TMEM143, EGFR, GABRB1, GNGT2, SI, FLI1, ANKRD34A, TRAPPC2L, IFFO2, UNC119B,
TMC4, NLGN2, SCG2, KCTD19, EIPR1, TMLHE, RBM34, MORN2, CBX5, PNISR, PKM, HAS1, KCNB2, APOF, HOXA4, TTLL3, VPS16, ZNF623, RAB2A, CXCL13, TASP1, ZFP42, NUCKS1, TMEM52, MTRF1L,
RSPO3, SH2B1, CA8, BTG4, AIMP2, MREG, NANP, CAMK2G, MMP11, EXOC2, RAPGEF4, B3GALNT1, FGF9, BMPR2, SMPX, ZNF335, RBM8A, SLC16A13, ISX, RSL24D1, MEST, AGK, SLC13A3, IAPP, SNX20,
FHL1, AVP, LANCL2, WNT3A, NANOS1, CNOT1, SRD5A2, NNMT, PHLDA1, CD200R1, RAB3C, DCAF17, GOLPH3L, CHAD, NMI, PLEKHG4, FGF14, ARL13B, PPIF, LIM2, LRRC55, KRT27, GTF2H1, RPS15, NLRP4,
LIME1, NUTF2, EYA2, GMDS, PNMA8B, PIGA, SMCR8, EIF3C, NPHS2, SLC46A3, TAAR2, ALDH16A1, NYX, UVRAG, DDX17, MMS22L, MEGF8, PRSS23, SSH3, FCGR2A, ACOT8, SPON2, MYLIP, DET1, ANKS4B,
PRKCZ, ALLC, AIFM1, KAT2A, MDH1B, CRABP2, APIP, SRBD1, CWF19L2, DRAXIN, RPAP2, PEX5, PNMT, MANSC4, PTF1A, ETAA1, RIOK2, PADI6, MEA1, PRR14, CFAP206, PXN, MYT1L, GIGYF2, AQP7,
INMT, SMPD2, METAP2, AP3D1, PSMB5, PSMC3IP, NCSTN, MARVELD2, TJP1, STEAP3, SLC26A9, TMEM186, SETD2, PCDHA4, REXO2, APOA4, POU2AF1, DMBT1, DACH1, CLDN8, FBXO8, TREML2, ADM, ADCY6, LGALS4,
TAPBPL, EDDM3B, PLIN5, DNAH5, MRPS16, GCC2, HLA-DQA1, EIF4G2, CCDC14, EIF2B1, VIPAS39, OR6B1, IGFBP1, PLEKHF1, CSDE1, WIPF1, TMEM79, GDF1, RNASE4, PRELID3B, HTR5A, GET4, GPN2, PDGFC, TNFAIP6,
GBP2, POLR2B, ARF6, RCCD1, ZFAND6, MED17, SORBS2, TMA16, NDUFB9, CGAS, DHRS11, RNFT2, FIS1, SDK1, MATN1, WBP4, THOC1, KRT79, KRTAP13-2, ADAMTS13, SLX9, FLRT3, CDYL2, UGT2B10, ZNF354C,
KIFC2, MEIOB, DTX2, HNRNPDL, IGBP1, GGT1, ZCCHC9, NHLRC2, AIF1L, TUBGCP5, JUN, ANKMY1, PLA2G4B, CEP57L1, NAB1, DBN1, PROZ, SLAMF9, HSD3B2, WFIKKN2, TMEM82, AMACR, ILKAP, PAX1, NDUFV2,
TGFBR2, IL27, BAZ1B, TRIM68, SLC28A2, PPP1R7, DDX25, TWSG1, MOV10, MRPS31, PPM1G, TOX3, AMZ2, ANKRD13C, KRT40, SLC33A2, TRIM31, ATF6, MEF2B, CCDC106, KLHL5, RAD17, NUDCD3, PELI2, CHCT1,
NSMCE3, BMP15, SCN3B, ZBTB22, RABL3, RHEBL1, RAD54L, DCPH1, CDC37, IL20RA, AUP1, CER1, PGLYRP1, QPCT, CAND1, CFAP96, EMP3, NFU1, RNF25, CHEK1, F13B, TMEM120B, GFM2, CELF3, BUB1,
TRAM1, GTF2F1, ADCY3, STMN3, INO80, NR2F2, DACT1, ZMIZ1, CD3D, SLC22A1, RTN1, APOA2, UBIAD1, YWHAG

Low expression (832):
EYA4, PUS7L, HDX, SEPTIN2, AK4, TMEM74, KRT6B, SEMA4A, TMEM266, POLD4, CIB3, MTRFR, ZNF354B, DAND5, PLA2G4F, EHMT1, PRKRA, BYSL, PUSL1, PLA2G1B, BRDT, ZBTB40, TSGA13, XPC, PCID2,
PGAM1, IBA57, FAM193A, PARPBP, SEMA7A, MATN3, PTPRM, ADGRD1, XRN1, GGA3, SNRNP35, PLAA, B3GALNT2, PGC, NPRL3, SCGB1A1, MARS2, WNT6, STARD5, ZNF519, IL11RA, ZNF266, ASB5, IAH1, TSGA10,
ZFC3H1, MED18, CENPU, KCP, RING1, AMN, BEST1, DDIT3, ZNF260, NEU1, TEKTL1, GPM6A, UBE3C, TBCD, OR56A3, SLC22A15, RDH14, SGPL1, OCIAD1, SEC24A, ZSWIM5, ACYP1, JRKL, DOK1, AIFM3,
PTER, MRPL34, HP, DYTN, TLR5, HDHD3, MED19, RTRAF, CLCA4, MSS51, MICALL1, SLC16A12, SGO2, CPSF4, MARCHF11, RFX6, EIF1B, TIPARP, MTHFD1, LOC102723899, STK38L, RALGAPA2, GALC, IL17RE, NDUFAF2,
TYW1, HAGH, PCGF3, NUP210, PCM1, PMM2, OXLD1, FSIP2, SRSF10, MSL3, CLDN22, NBEAL2, TP53BP2, CASP9, CYBC1, SNW1, CFAP97, PHF8, MGAT4B, PAK1IP1, SLC22A4, ZBTB4, CCDC116, NFE2L3, DMAC2L,
HAS2, CHCHD1, IL36A, HEXIM2, PABPC5, SMC2, CTTNBP2NL, ACAT2, NAALADL1, TLCD3B, C11orf97, HOXD4, EXOSC1, NDUFAF7, UGCG, CCNL1, ITFG2, CRX, ZNF687, LRP8, STAG2, LLGL1, RWDD3, RIN3, MORN1,
CFAP36, SKIC3, WNT7B, FFAR3, KLC4, ZNF704, PNLIPRP1, BLTP3A, ZNF383, CALR3, SNPH, NAP1L3, LCORL, ATP6V1G2, MTREX, FBXW8, ETFB, ABHD14A, WNT8B, MOCS3, SERPINB2, OSTN, P2RX4, SRD5A3, EXOG,
NIPAL1, FBXL17, TAF15, CYTH1, LRIF1, XBP1, FUT4, GPBP1L1, ZNF182, KIAA1614, SCGN, WDTC1, AKTIP, TMT1A, SALL3, TSPAN11, NMRAL1, HAUS2, VEPH1, ANKH, TMC3, RNF103, MTMR1, MBD2, ORAI2,
ANTKMT, CEP295NL, PIK3C2G, AZIN2, SMARCD2, MUTYH, PIEZO1, SLC12A5, ASB14, REPS2, TPD52L2, TMEM132C, SLC37A2, TBX3, UBXN11, TRPM5, ADAMTSL2, CNST, HOXA5, CDK5RAP2, OR6K2, C16orf86, MBD4, BCLAF3, CRKL,
FBXO46, SEPTIN7, LARP4, CEL, MAPKAPK3, ZNF407, STK31, ROS1, AGO3, METTL5, DPM2, GP6, DAO, TMPRSS5, SERPINB12, NFAT5, GPR180, CSTB, TRIM6-TRIM34, ADAMTS12, HDGFL2, RPS6KA1, PIN1, KBTBD11, ACSM2A,
BMS1, KIF26A, CNN3, DCUN1D1, NIPSNAP1, SLC2A2, THY1, RALGAPA1, CARMIL1, RORA, EIF3K, PPTC7, ZPBP, ZFP91, POLR1F, ZFYVE21, ZDHHC9, TRMT1L, TLNRD1, HECW2, TLR1, OPTC, USP54, SLC35B1, GEMIN5,
LCOR, CCDC90B, MYO1D, PHB1, DNMT3A, GSDME, TBX22, TMEM229A, PPFIBP2, PSMB2, UBR1, PHYKPL, RUVBL2, ARL14EP, TOM1L2, BBX, ESRRG, RGS19, PIK3IP1, SH2D1B, PAFAH1B3, NAIF1, PRPSAP1, RMND5A, MSH6,
ZBTB42, ATR, OR52B4, TMEM71, FAM135A, GSTM1, ABRAXAS2, MARCHF4, POP4, RGS5, MROH1, HIPK1, PNN, KCNMB1, EBPL, RABGAP1, CXCL3, LDLRAD4, PAG1, KIF26B, SP1, SLC12A4, QNG1, SPATC1L, MGMT,
STK25, TIFA, SLC16A5, PIGO, FAM8A1, MDGA2, EPG5, ABI1, KIFAP3, NKAIN3, GPR150, MPP7, SLC35D2, IARS2, KLHL34, SUCLG1, CFAP43, DNHD1, DHDDS, URGCP, STK36, CATSPER2, C5, CHRNB3, COL15A1,
ATP2A2, SSH1, PURG, CKAP5, CFAP58, NR5A1, IGF1R, GPR179, TIMM13, EP300, LRRC46, GPR183, SYPL1, PHLPP1, TDO2, DAP3, ASB13, PNMA5, FNIP2, NEUROG1, RGS6, SNAPC3, S100A4, DBX1, CALCB,
ZCCHC3, MTRR, TADA2B, ZFP1, PHIP, PRDM6, COL27A1, AVPR2, PREP, PRR18, NR1D2, TAF11, PCDHGB4, RHPN1, GLB1L3, TCP11L1, ZNF235, MOSPD2, PHF3, YIF1B, ETFA, STOX1, NARS1, HUS1B, NCAPG,
CNTNAP2, RNF20, FAM117A, TMEM54, SDCBP, AARD, ABCA6, CLSTN2, DSC1, SLC39A14, PLCE1, KIFC3, FARSA, ATRX, FES, ZNF764, PSME3IP1, ZNF560, TEDDM1, HOXA2, MSX1, RD3, GAB1, UGGT1, EFCC1,
SPTAN1, VANGL1, MYBPC1, RHBDD3, SYNE1, PRMT7, ZW10, CFAP221, ICMT, MAP3K2, ZUP1, DHRS9, SSU72, UBQLN3, TOR1AIP1, TRIM71, GZF1, CLDN1, HS6ST1, TGIF2, TRMT44, BATF2, RBM15B, ASIC4, KCNK7,
CAMK1G, GLI3, SEC11A, BLTP3B, DCAF8, ZYX, TLK2, TAS2R38, BSDC1, P2RY1, ZBED5, MYPOP, ENPEP, ARMC2, MRPL22, FOXC1, SLC13A2, RFX7, PDIA6, INTU, NOL4, GNAT1, CC2D1B, ATIC, SLC25A29,
PDP2, MUS81, MTOR, EIF4A2, CAPN15, BBS1, CLEC11A, LETM2, DIP2C, MCOLN1, TAF1D, TMEM190, AP3S2, DRG1, ACO2, PPP1R10, MYO1A, ARK2C, ENDOG, SF3B2, FBXO33, FAM169A, NT5DC1, ATP6V1F, NDUFC1,
PXYLP1, PI4K2A, MRGBP, MESP2, NFATC2IP, NUP98, LYPLA1, PPP3CC, ZIK1, ADIPOR2, FAM229B, TRIM3, PRORP, NR0B2, CDKL1, MORC2, LRRC10B, LY6D, TNKS2, BEAN1, CIMIP2B, DNM1, SLC40A1, GREM1, ABLIM1,
CPNE1, DRC9, MVB12B, P2RX5, YTHDC2, RTTN, NCOR2, CLASP1, MEN1, NTN4, PJVK, PPIC, COPS3, STARD6, DGUOK, UBXN2B, PPP2R2D, OGDHL, ADGRG7, SPATA31G1, PANK4, FAM161B, MAP4K5, MVP, FN3K,
PRR15, NINJ2, PFKFB2, CPT1A, ASPNAT, KITLG, HELQ, NR2E3, NFASC, WNK1, ZNRF4, MICALL2, RRP1B, DUS4L, CISH, BRWD1, NUDT18, NUDT7, PAX2, RALB, GLRX3, USP19, PPP1R9B, FRMD5, CMAS,
PDE8A, SLC35E3, PRKN, TC2N, IL15RA, CHAT, F13A1, FBXO11, CEACAM19, ADGRA3, SPESP1, UNC5B, RUSF1, MAP3K11, CD300LG, KNOP1, POLR1D, SNX17, INTS11, KXD1, DNAJC11, SNN, LOC101929469, DNAAF6, SLC15A4,
DYNC2LI1, CPD, PSMD13, WNT5B, SLC10A1, TUBE1, NR1I2, RHOT1, XKR5, NRBP1, ZNF277, GNB3, MXD1, TAF9B, CCL17, METTL26, ABCB9, TP53I13, TBL1X, KLHL14, ODR4, ZMAT4, CEP120, GGA2, NFKBIB,
PMM1, ALDOA, EDEM3, HSPA12B, PPP1R14A, ZMYND19, ZCCHC2, ITCH, RHOG, WDR17, BRD7, EID1, EHD3, ZBTB1, PAQR8, PDE1C, STX6, FGD3, SOD1, TRIM36, SP2, RECQL5, TMEM33, SLC20A1, CPNE8,
SETX, INPP5J, BRPF1, ITPR3, AKR1B1, GTPBP1, SCAND1, COG7, FTO, CDC23, COG5, GRM6, COL2A1, FREM2, CENPO, SPRR1A, EGFL8, TMEM238, SACK1D, MYB, ADGRG1, DNAJC9, CPVL, PFKL, DYRK1B,
MRPL47, NUDT14, TTLL9, VPS13B, ASIC5, ZNF488, COPS5, MKKS, ZBTB24, FBXL5, PKN3, CNRIP1, PIGV, COX7B, LNPEP, ALOX15, GLG1, CABP4, ITGB3, STRN4, SH3PXD2A, TRMT112, KCNG4, ATP6V0A1, POPDC1,
CXXC1, ZNF804B, CTBP1, TOP1, CD1D, JAM3, IFTAP, SYCE1, CAPN10, GATA3, ZMYM2, BACH2, ADAMTSL3, WDR20, DMRT3, TBC1D23, DNAJC25, PATE2, ST6GAL2, SIK3, AFG2A, SLC7A13, GADD45A, HSP90B1, COX4I2,
ZNF169, HMGXB3, BIRC6, EEIG1, POLE2, GPR19, NOD1, PLXDC1, FAM174C, BTF3L4, BPHL, PYGO1, CNDP1, ENTREP1, CDHR3, AGBL2, ARSJ, SLC5A12, FAM170A, FOXF1, COL8A1, IDH3G, ADAM30, AUH, COL19A1,
OVCH2, ERC1, EXTL1, RPS4Y1, SHANK3, POLR2A, MUL1, LPAR3, CBFB, UROD, GATAD2A, TOP1MT, PDCD1, TCFL5, RELB, BACE1, RPL15, BIN3, POLA1, RPAP1, FRY, ELAVL1, IFT81, SPX, ASCC1,
EXPH5, ADPRM, VWA8, ADCY10, ELAC2, C14orf93, ARHGAP23, BICDL1, GPC4, KAT5, MRTO4, GEMIN7, TLK1, RPP14, VPS33B, SHISAL2B, CLEC10A, ZFP62, TMTC3, MRFAP1, FBXO21, ZMAT3, PROK2, VPS4B, ZNF469,
AMIGO1, ANKRD29, SLC46A1, SLC5A8, LTN1, SHB, TAS2R1, CENPC, MCM6, IL10RA, ONECUT2, CCAR1, AGL, PTCHD1, TPH1, TICRR, SLC25A39, LAMTOR3, COG3, IGSF23, SMAD1, CAST, GPR20, ARHGAP21, CROT,
KLHDC3, XRRA1, DRC4, LTC4S, MYADML2, KRT222, PSD4

Gene list: nucleus of the lateral olfactory tract
